PRRX1
Homo sapiens, Harmonizome dataset Pathway Commons Protein-Protein Interactions

paired related homeobox 1. The DNA-associated protein encoded by this gene is a member of the paired family of homeobox proteins localized to the nucleus. The protein functions as a transcription co-activator, enhancing the DNA-binding activity of serum response factor, a protein required for the induction of genes by growth and differentiation factors. The protein regulates muscle creatine kinase, indicating a role in the establishment of diverse mesodermal muscle types. Alternative splicing yields two isoforms that differ in abundance and expression patterns. [provided by RefSeq, Jul 2008] (NCBI Entrez Gene Database, 5396)

Link: http://www.ncbi.nlm.nih.gov/gene/5396
Set type: interacting protein
Association: protein-protein associations from low-throughput or high-throughput protein-protein interaction data
Measurement: association by data aggregation

Genes (5):
GTF2I, SRF, MAFG, MAFF, SOX10
